Organism: Homo sapiens
Source: ENCODE eCLIP, as collected in the RBP Gene Set Collection v1.0
Content: genes whose RNA carries reproducible eCLIP peaks of the protein in the named cell line

Bound RNAs (49):
- VIM (vimentin)
- SNHG32 (small nucleolar RNA host gene 32)
- STK11 (serine/threonine kinase 11)
- RPS12 (ribosomal protein S12)
- SLC1A5 (solute carrier family 1 member 5)
- SNORD35B (small nucleolar RNA, C/D box 35B)
- RPS11 (ribosomal protein S11)
- SNORD14A (small nucleolar RNA, C/D box 14A)
- MAZ (MYC associated zinc finger protein)
- LTBP4 (latent transforming growth factor beta binding protein 4)
- EEF2 (eukaryotic translation elongation factor 2)
- DHFR (dihydrofolate reductase)
- CDT1 (chromatin licensing and DNA replication factor 1)
- RPS3 (ribosomal protein S3)
- SENP3-EIF4A1 (SENP3-EIF4A1 readthrough (NMD candidate))
- EIF4A2 (eukaryotic translation initiation factor 4A2)
- XIST (X inactive specific transcript)
- EIF4A1 (eukaryotic translation initiation factor 4A1)
- TRIM28 (tripartite motif containing 28)
- HNRNPL (heterogeneous nuclear ribonucleoprotein L)
- IRF2BP2 (interferon regulatory factor 2 binding protein 2)
- ACTB (actin beta)
- ALDOA (aldolase, fructose-bisphosphate A)
- RPL23A (ribosomal protein L23a)
- GAS5 (growth arrest specific 5)
- RPL4 (ribosomal protein L4)
- RPS13 (ribosomal protein S13)
- SNORD16 (small nucleolar RNA, C/D box 16)
- PCBP1 (poly(rC) binding protein 1)
- SNORD101 (small nucleolar RNA, C/D box 101)
- RPL7A (ribosomal protein L7a)
- SNORD10 (small nucleolar RNA, C/D box 10)
- PIM1 (Pim-1 proto-oncogene, serine/threonine kinase)
- SNORD48 (small nucleolar RNA, C/D box 48)
- SNORD14D (small nucleolar RNA, C/D box 14D)
- GNAS (GNAS complex locus)
- ZFAS1 (ZNFX1 antisense RNA 1)
- SNORD2 (small nucleolar RNA, C/D box 2)
- SNORD42B (small nucleolar RNA, C/D box 42B)
- SNORD15B (small nucleolar RNA, C/D box 15B)
- SNORD12B (small nucleolar RNA, C/D box 12B)
- SNORD14B (small nucleolar RNA, C/D box 14B)
- SNORD24 (small nucleolar RNA, C/D box 24)
- HSPA8 (heat shock protein family A (Hsp70) member 8)
- RTN4 (reticulon 4)
- CD81 (CD81 molecule)
- SLC6A8 (solute carrier family 6 member 8)
- ARID1A (AT-rich interaction domain 1A)
- ZNF281 (zinc finger protein 281)

RNA-binding protein and cell line: SDAD1 K562
